# MAZ (MYC associated zinc finger protein)

Organism: Homo sapiens
Source: ChEA3 tissue library, ovary
Content: genes co-expressed with the factor in samples of this tissue

Co-expressed genes (300):
TRIM28 RABL6 MTA1 REPIN1 TMEM161A DUS1L RNF40 CBX2 TUFM IRF2BP1 SLC25A10 IPO4 CSK FBXL19 NPRL3 KIAA2013 GPS1 MAP2K2 ZNF768 FKBP8 AKT1S1 NR2F6 RAB40C FASN GNB2
NME4 CHPF PTOV1 UPF1 TP53I13 DDX49 SRM SEPTIN9 RPL13 TBC1D10B RPL28 SLC4A2 POLD1 ZNF787 DYNC2I2 BRAT1 RNF187 UBE2M HSPBP1 CDIPT PREB MRPS34 SDF4 CERS1 PFN1
IRF3 PTPA SLC25A39 RPS2 SMARCA4 HNRNPA0 TMUB1 CEP131 ZNF444 RCC1L COPE ZNF580 CORO1B PTBP1 TRAP1 ZNF687 CD276 FAAP100 SAPCD2 FUS LRRC45 H2AX WIZ METTL26 CHERP
MRPL12 GIT1 LONP1 RACK1 MLST8 PCBP1 TRAF7 MCM2 PPP5C AP3D1 PPM1G ZNF358 GPR137 TEDC1 ADRM1 ATP13A1 GSK3A INO80B-WBP1 ATG4D EIF3CL BTBD2 ANKRD34A MXD3 B3GAT3 SPATA2L
PHB1 KIF22 RMND5B EEF2 CCDC124 SIGMAR1 NCLN NELFB TRMT2A SLC29A2 ERF G6PC3 MGAT4B WDR18 DNPH1 CBX8 MCRIP2 MYPOP SPINDOC GRK6 SHISA5 SMPD2 DDX54 SSNA1 CASKIN2
RSAD1 C1orf159 ENDOG ZNF598 LRWD1 SETD1A PGP SH3GL1 SGTA ZNF219 RNF26 GIPC1 C19orf73 NFKBIL1 CTXN1 GTF2F1 TCF3 UFSP1 FASTKD4 ST6GALNAC4 SMARCD2 NOC2L PIGQ DBNDD1 DVL1
BCKDK ZSWIM9 INO80E NOP53 FLYWCH2 CAD LTBP4 GALK1 RAI1 MCM7 SOX12 SNRNP70 PRKAR1B THAP4 TMEM259 STUB1 PPP4C MACROD1 HNRNPM HIRA RNF126 RAB1B UBALD1 RAB3A PDAP1
CHTF18 SF3A2 ZNF512B ATP13A2 UBQLN4 SREBF1 MTG1 NPDC1 EIF3B TAOK2 RNF44 WBP1 PTGES2 PRR12 RAB11B JMJD8 TAF6L RPS10-NUDT3 LLGL2 ASB13 RRP1 GPR153 PRMT1 TEDC2 PPP1R9B
RUSF1 BAHD1 SCAND1 MRPL23 GRWD1 VPS51 ANTKMT HCFC1 DNAJC4 NCOR2 RNH1 ESPL1 DVL3 BAG6 SAMD1 C19orf81 CCAR2 PLPPR3 SENP3 MED16 GFER TOMM40 POLR3H RING1 ZNF48
ATAD3A EEFSEC GADD45GIP1 AKT1 AC018755.16 ZNF689 HDAC10 SSBP4 DAZAP1 MCM5 NELFCD PEX10 DOHH FTSJ3 TYSND1 EPHB4 CTDSP1 RHBDD3 SRRT HSPB1P2 PRR7 CRTC1 ISYNA1 PKN1 CDK11B
MPG RP11-134F2.7 CDT1 RPS5 ZNRF1 ZNF668 ZC3H18 CIZ1 TMEM214 TBCD MRPL41 GRK2 CD151 NME2 GTPBP6 BOLA1 MRPS2 CTB-33G10.1 TRIP6 CD320 RCC2 CHMP1A HMBS METRN ANKRD9
RPSA SCYL1 DGKZ EHMT2 MRPL4 INAFM1 SMIM45 MEPCE BCL9L DENND4B CFL1 THOP1 CSNK1D SPOUT1 TADA3 PRR14 AKR7A2 PNPLA6 BOLA2B IMPDH1 TLE5 MLLT1 CTB-50L17.10 ARHGDIA TRMT1
